O77025 (part 1 of 2)
Drosophila melanogaster, GTRD 18.06

Method: at least one ChIP-seq meta-cluster of the factor in the promoter, -1000 to +100 bp from the transcription start site

Bound genes (5957):
CG15536, CSN1b, Non1, Gbs-76A, smo, CG30291, RAF2, CG9588, Idi, PXo, CG34315, MFS16, l(3)psg2, asRNA:CR42547, CG32512, RpL30, lncRNA:CR42549, Ten-m, Wdr81, cwo, inaE, CG10600, Ppt1, Syx13, Lon,
CG32473, CG17129, CHES-1-like, Dek, lncRNA:CR44536, CG7148, CG8292, Swt1, CG34150, Ugalt, Ufc1, Tbc1d8-9, tRNA:Tyr-GTA-1-4, CG6567, lncRNA:CR44826, Syx16, pasi2, wrd, Jasper, Vps51, asRNA:CR44976, prtp, Drep2, CG1316, tRNA:Ala-AGC-2-1,
CG33722, CG33017, Kal1, asRNA:CR46082, Pmi, RpL37A, Gadd45, tRNA:Val-TAC-1-1, caz, viaf, CG1620, CG8475, yem, Ziz, RpL22, CG12099, Mst36Fa, ms(3)K81, CIA30, FBgn0259979, GatA, Idh, lncRNA:CR44733, Wdfy2, Hsp68,
CG7544, CG5828, CG10764, CG8675, LeuRS-m, RpL41, AOX3, JIL-1, CG12182, Pka-C1, Jon65Ai, CG14778, MTA1-like, FBgn0028974, TAF1C-like, GlcT, CG15922, CR31032, msps, CtsL4, COX7A, CG13784, mms4, CG3603, NtR,
CG8679, CG14834, lig, corn, DCTN2-p50, CG1360, tRNA:Thr-AGT-1-6, Alp1, Reg-5, l(3)72Dp, Rab10, snoRNA:Me18S-C1968, CG3558, dap, CG13609, CG2993, La, GCS2alpha, mRpS23, OstDelta, Blos2, CG7322, alpha-Catr, mir-9377, gammaSnap1,
lncRNA:CR46061, Golgin84, RpL37-1, Myt1, CG32195, MFS18, IntS6, l(2)k09848, CG32202, zpg, RluA-2, CG8478, CG17806, mRpL39, snoRNA:U14:30Ea, CG17841, CG2794, Ubi-p63E, Pldn, CG4592, Ids, snoRNA:Psi18S-1347c, IFT43, MESK2, dgrn,
DnaJ-60, smid, Hrb27C, FBgn0050497, scat, ana2, lva, mRpL46, YME1L, Dysb, MnM, CCT3, CAHbeta, CG5953, asRNA:CR44067, Drak, Rpp30, Pdxk, Tsp66E, Mettl5, Sln, mahe, CG17359, bsk, CG9427,
Dp1, Vha16-1, Fbxo42, Hr3, CG18048, RalGPS, Gip, Eps-15, AP-1mu, CG15387, oys, alpha-Man-Ib, CG31195, Nup107, Dyrk2, Tpst, Pi3K21B, CG12123, msl-3, Caf1-55, LeuRS, Sms, Syp, slmo, Su(var)2-HP2,
CG34136, pAbp, CG18178, CG8405, l(1)G0289, SWIP, pita, wech, RpS9, CG14710, Dera, wde, Papst2, CG6204, POLDIP2, Glo1, Taf12, CG12301, CG1785, Tim9a, ND-18, yata, CG4751, Doa, CG12384,
cana, CG13560, IKKepsilon, CG5674, Nop17l, CG7130, Rab26, CG17612, OXA1L, Br140, ERp60, Mekk1, snoRNA:Me28S-U2134b, CG11927, FBgn0029899, Cog6, CG30491, Nep7, beta'COP, Stt3A, tRNA:Tyr-GTA-1-8, Fkbp39, Polr2G, Hen1, CG1523,
Obp18a, Nak, Vps2, Brd8, Mnat9, Ubc7, snoRNA:Me28S-C3227b, CG14860, AgmNAT, veli, Fer2LCH, Glut4EF, Pex2, Hexim, CG5323, CG5080, pre-mod(mdg4)-AB, CG13887, CG3430, asRNA:CR43898, CG1662, CG17364, CG10321, dally, mrn,
levy, Polr3G, Vps13B, Tbc1d15-17, CG31075, CG14715, MED17, dbo, RpLP0-like, CG42371, Mettl3, robo2, asRNA:CR44512, Pat1, Bsg, Hr96, pcm, asRNA:CR46093, CG45088, asRNA:CR45162, FBgn0083984, mRpS6, beg, CG11710, EMC2A,
mRpL24, geminin, RpS5a, abo, Klp3A, snoRNA:Me28S-A774b, CG14777, CG6833, CG9304, RpL23, eIF4H1, nebu, APP-BP1, cindr, Sfxn1-3, mir-318, CG12811, CG8607, lncRNA:CR44762, E2f1, TfIIB, Tfb5, stj, RpS18, Afg3l2,
lncRNA:CR45212, M6, MED25, CG10274, CG13326, Kr-h2, lncRNA:CR43685, CG14411, CG16863, Cyp9c1, Hsp67Ba, Vta1, LysRS, CG5276, Ir60e, Idh3a, CG3698, amrt, Sry-alpha, sinu, Shmt, lectin-24Db, snoRNA:gcl-a, qkr54B, Echs1,
DnaJ-H, bon, Nubp2, CG10333, Scamp, CG7966, asRNA:CR46104, TrpRS, CG10340, coil, AIMP2, CG30503, fy, jet, CG12730, Cox17, Ncoa6, Art1, ttm50, l(1)G0004, Sirt7, CG5004, CROT, ttk, Bx,
ras, Cks30A, Pc, CG14985, CG42372, eIF3h, CG31368, swm, CG6163, CG31635, Prx5, Chrac-16, CG11409, Nrx-IV, EDTP, CG13751, Pak3, Psf1, Iml1, Tango2, l(2)k14505, wal, Nup58, Nulp1, CG10194,
CG8142, Xpac, COX7AL2, Cyfip, Sgf11, elB, squ, IntS9, Hira, Ctns, CG10383, CG6420, Gnpnat, Caf1-180, drongo, Srx, Pex14, eIF5, ND-30, CG15514, ema, CG12851, CG7546, Fntb, lncRNA:CR45118,
CG30020, loco, CR45033, Trpgamma, CG17598, superdeath, CG6583, Gk2, RanBPM, CG13742, CecC, fu, CG9609, asRNA:CR46070, CG9915, CG2310, Clbn, MRG15, twy, fipi, CG11562, PRL-1, sm, Ube4B, Set2,
ave, Nxt1, park, ND-B8, promL, lncRNA:CR44717, lncRNA:CR45444, CG5478, Spg7, lncRNA:CR44855, crn, Wdr59, Unr, Rm62, Xrp1, Polr3I, CG14434, CG6937, snf, Bet1, O-fut1, CG5727, Cyp40, CG2656, moi,
slgA, CG3226, IntS11, CG12253, CG8312, HP5, asRNA:CR44431, Gbp2, Drep1, Coprox, drn, CG34039, CG8768, Sas-4, CG32625, Csp, Ote, Mmp1, lncRNA:CR46085, CG4239, aurB, Xbp1, Eip63F-1, UQCR-C1, cnc,
Lcp9, AIF, MFS15, AsnS, Naprt, sli, LSm7, cl, GC1, Stat92E, Indy, ea, Or9a, Atpalpha, CG17292, Galk, Mob3, Spn42Da, Cyp6v1, lds, Vha68-2, Jheh1, CG3548, CG30392, Prosbeta6,
Mettl14, CG2202, Gclm, CG4991, CG9578, pns, brn, Atg4b, Sec71, lncRNA:CR45638, CG43062, Strip, Trs20, Prx6a, MRP, Rab19, CG12204, CR44383, eIF6, rtv, Pepck1, CG7974, CG31342, RpS29, CG42232,
CG9727, Cip4, Fim, Ppcs, subdued, l(2)k09022, snoRNA:Me28S-C3420a, Nagk, Polr1D, Xxylt, cue, CG5746, Best1, Polr3B, scaf, Trpm, CG15120, CG2938, wdb, Sema1a, Arf6, FBgn0266421, arr, mRpL18, asRNA:CR44866,
CG34213, csul, CG4291, GstZ1, FBgn0086031, holn1, shi, NiPp1, CG30161, Hibch, lncRNA:CR45939, Sws1, Cyp4ae1, Zasp66, PTPMT1, pasha, CtsL1, CG18262, flw, CG7430, Galphao, SCOT, lncRNA:CR46258, Tapdelta, CG7272,
Megf8, CG12316, CG12974, Hsl, FBgn0261381, mor, CG8460, mir-279, CG6843, CG2608, Ts, lncRNA:CR45404, CG7550, GstT4, eIF2A, BTBD9, RNaseZ, Dph2, qm, CG7457, CG3652, capu, GATAd, mRpL35, CG8545,
Osbp, Agps, LanA, SdhA, Membrin, MagR, CG9302, chrb, Acox57D-p, pic, CG6153, CG16787, cpb, PIG-B, asRNA:CR45891, CG31789, Arl8, Uba4, sprt, lncRNA:CR32368, Bmcp, lncRNA:CR44294, path, Dip-C, adp,
CG11723, Cdc37, Mtmr6, Vha13, CG13955, FBgn0051713, Trs31, Cap-G, sncRNA:CR43603, CG6984, Kap-alpha1, CG14450, lncRNA:CR32582, hob, msi, Map205, FBgn0031821, CG7747, rux, wrm1, Tap42, Arp3, CG12341, Vrp1, Prosalpha3,
Mct1, fra, CG15456, snoRNA:U49:66Db, U2af38, CG8034, CG32814, feo, CG45099, pre-mod(mdg4)-W, Tig, Utx, sloth2, T3dh, Nup154, CG8578, FeCH, CG17127, CG11257, Hmr, snoRNA:Psi18S-1275, Vhl, CG8516, tws, par-6,
CG17807, CG15533, CG13386, beta-Spec, ValRS, CG12713, CG8314, Syx5, ocm, CG31650, CG12783, CG9485, TppII, CG42304, eIF4G2, Pex12, Opbp, CG1571, CG7600, CG7963, nito, Rab23, Secp43, Cisd2, Pngl,
Vti1a, CG9663, Hcs, Su(Tpl), mam, CG11127, Dip-B, Sf3b3, CG1105, angel, CG32533, CG14712, Rap2l, Atg9, Rpt2, Manf, CG15535, Rtca, Ctf4, mdlc, CG9135, Srp72, CG4041, snoRNA:291, daed,
Jwa, CG31365, RpL40, CG8388, Ras64B, Tcs1, CG4646, Fit1, key, fng, l(3)76BDm, CG5541, Psa, Adf1, ArfGAP3, CG3437, CG30496, FBgn0266526, Uhg1, Pex6, mino, Rrp5, CG1103, mir-4978, cg,
alpha-Est3, kel, RpS19b, RhoGAP15B, Mccc1, lncRNA:CR44339, lncRNA:CR44775, emei, pHCl-1, Slc45-1, CG6178, Gpo1, cv-2, ver, Moca-cyp, CG4119, CG4970, emc, okr, CG15208, lncRNA:CR43907, Rrp4, CG5039, mats, CG7791,
DCTN4-p62, CG10898, CG31360, sax, mRpL36, lncRNA:CR45530, phr, Parg, numb, Ddrgk1, PNPase, CG1840, Actn, CSN4, snoRNA:2R:9445205, D12, barr, DNAlig4, l(3)neo43, CG11200, Hydr2, Rab1, Elp3, CG30349, lncRNA:CR43808,
Ak3, CG43273, Df31, Rnp4F, ftz-f1, CG8230, CG10286, nanos, Snap29, plx, Smg5, CG2865, Pex11ab, Marc, CG31689, ldbr, Hel25E, clu, GstD1, Mcm5, rdog, tko, CG5653, CG7914, Lrr47,
Ppat-Dpck, spi, CG32407, CG4984, Rpn13, mal, CG15118, rdx, Med, Rtel1, CG17230, EndoGI, Nab2, NP15.6, CG13919, PheRS-m, CG32091, Set1, mRpL2, cmet, CG34228, FBXO11, CG4238, Ars2, SCAP,
Srrm234, Wdr24, CG9917, mri, Vps16A, SCCRO4, RtGEF, CG9837, CG1265, Nadk2, RpS11, CG9166, mgr, mth, asRNA:CR43833, Pka-R2, CG4707, Mtap, CG12170, Mtpalpha, sofe, Ubi-p5E, Snx21, chas, Vps11,
CG10737, snoRNA:Me18S-G1620, spg, CG12107, roq, CG6409, mip130, temp, RpL3, sbb, snoRNA:Me28S-C2645c, DhpD, l(2)k05819, CG15602, CG31223, Pvr, mRpS35, FBgn0036125, CG12935, SA1, endos, RpS14a, fzy, Tsf2, EloA,
Snp, mir-1008, Hsp26, CG4658, CG14085, dnk, mRpL47, Psf3, ATPsynF, Rad60, CG1407, CG9300, GramD1B, Prp18, CG6425, Clp, GABPI, milt, l(2)gd1, Dhrs4, MED4, schlank, Polr3H, CG14194, CAP,
FBgn0038035, lncRNA:CR44885, Sec6, Paics, Gp93, scaRNA:PsiU6-40, lncRNA:CR45217, Naa30A, mir-2501, Uvrag, timeout, Cyp12e1, par-1, MED15, Uhg8, Polr2J, RnrS, spn-E, TfIIEbeta, ZnT77C, Fpps, raskol, mRpL53, CG1888, CG3337,
lncRNA:CR44556, Claspin, Atg8a, CG12698, Gtpx, nmo, CG12402, SC35, Tob, lncRNA:CR45639, CG7945, MetRS-m, Cdk8, sav, RpL32, CG33932, Vha16-5, CG10631, CG2540, CG10555, Tsf3, Tpc1, imd, asrij, mthl14,
CG12868, Der-2, Fis1, lncRNA:CR44103, CG15908, Axs, Rpn10, Rpt1, Fibp, CG30467, CG2116, Rac1, Z600, Pfdn2, CG31800, bves, wol, Hs2st, CG3251, CG10209, CG3065, snoRNA:Psi18S-920, CG14757, Rsbp15, dare,
Arv1, Trs23, Mcr, Orc6, CG10431, CTCF, Topors, mir-2496, zormin, c12.1, Ttc7, snoRNA:Psi18S-996, pall, CG30015, papi, Hsc20, Fak, mEFTu1, CG12849, Pmm2, mir-4918, Trissin, Hnf4, AGO2, CG3021,
kek4, CG4610, Targ1, CG42376, FoxK, CG8191, CG12299, CG4338, CG9743, snoRNA:Psi28S-2648, CG4860, HipHop, cert, CG43346, CG12909, Ac78C, CG3163, l(2)34Fd, Pex19, lncRNA:CR43878, Mitofilin, FBgn0264751, Enoph, gro, CG3225,
Mrp4, krimp, asRNA:CR44843, UQCR-C2, CG31344, cav, CG10616, Fic, AttD, CG11110, RpL31, Clc, mago, Hydr1, Mau2, AMPdeam, Socs44A, CkIIalpha, Ssdp, Dronc, Hmg-2, Samuel, Dhc36C, CG11964, lncRNA:CR44068,
Syx18, Dp, gdl, spn-F, CG34370, Eip63E, Ctu2, RpL7A, CG31278, CG7879, hay, Acsl, pug, Nf1, CNBP, CG3632, CG43783, RpS27, FBgn0032361, FBgn0038421, CG34308, Ifrd1, ACC, Hsp22, CG8939,
nop5, CG10462, mus101, CG17294, lncRNA:CR44499, RpS25, FBgn0037744, snoRNA:Me18S-U1356b, FBgn0027885, PolD2, Cdk5alpha, Cont, Pep, CG4820, RabX6, Hpf1, Edem2, Chpf, Tudor-SN, CG1227, uri, CG10077, Or67b, osa, gb,
tank, CG42391, alpha4GT1, Pex11c, CG4896, RagC-D, Sulf1, Gasz, SLC5A11, CG31323, CG7376, CG14036, CG15760, l(2)37Cb, Bub1, CG8915, Nedd8, ATPsynCF6, asRNA:CR44019, CG15814, Rh5, asRNA:CR45960, lncRNA:CR43650, Rbp1-like, DppIII,
IntS12, nac, CG17327, CG7800, Sap30, ATPsynE, Fib, CG5805, Panx, Fancm, Strump, Gapdh2, CG5245, tgo, Naa80, CG42535, dpr19, CG3520, CkIalpha, CG42697, snoRNA:Psi28S-2562, asRNA:CR45873, Arpc1, Sh3beta, CG1317,
Treh, tRNA:Val-AAC-2-2, IntS3, Oda, asRNA:CR45501, CG7133, Spn27A, PIG-P, CG7227, CG5377, mir-4957, Mvb12, wfs1, AIMP1, emp, CG10669, CG12290, CG17221, lncRNA:CR43995, Vps28, CG14200, lncRNA:CR46094, CG15717, CG13876, CG5877,
lncRNA:CR43130, CG44242, Rab2, nsl1, sug, pgc, Naus, snoRNA:Me18S-A1576, Roc1a, lncRNA:CR45790, CG14135, Mul1, dgt5, ClC-b, CG18661, CG11722, Rrp47, CG46319, CG11777, CG6985, CG14441, alphaSnap, tth, CG16935, Slbp,
oxt, CG11247, CG13551, Pak, UbcE2H, CSN3, pie, TyrRS, CG8149, CG5823, CG10561, CG8093, Smyd5, Sras, Trx2, Taf7, CG3149, CG34200, cv, caps, Grip163, FBgn0040237, Rtc1, sima, S2P,
scaf6, B52, CG2021, CG11857, Polr1B, Shawn, rod, trr, Pcd, arx, sll, jumu, CG10366, tRNA:Asn-GTT-1-8, EndoG, Atac1, udt, Sam-S, hook, Mcm3, CG1309, Mat89Ba, Smyd3, usp, Flad1,
Caf1-105, spz, LanB2, CG15435, Sfxn2, PAN3, raw, kcc, RN-tre, CG6813, CG46301, dlp, Wdr92, SdhD, Atg2, Zn72D, mtgo, Art3, JMJD6, CG7011, egg, Ciz1, Ptpa, TMEM216, Vps37B,
Ythdf, CG15019, Pop4, CtIP, Not3, Pih1D1, MEP-1, BHD, Pgant1, lncRNA:CR45595, mir-4910, GstD3, tum, Snx6, scyl, Sry-beta, RpS24, kri, pps, HBS1, eIF3g1, CG4404, scramb2, Sirt2, CG12320,
waw, skd, lncRNA:CR43765, Spf45, alt, PIG-L, Ccm3, hrg, CCT8, pds5, wun, CG13484, CG11961, QC, lncRNA:CR44299, lncRNA:CR45245, Pyroxd1, RpS10b, Ing3, lncRNA:CR44078, gcl, CG8300, CysRS, CG31370, CG10866,
CG4537, tst, Gpdh1, CG8468, ATPsynbeta, rno, SmD3, Spt5, Polr1A, Grip91, Snup, mbf1, CG33523, CG1750, KrT95D, CG1965, AhcyL1, emb, Pdrg1, lap, Gen, tRNA:Glu-CTC-3-1, Vlet, betaTub56D, CG11808,
CYLD, Src42A, tea, Pbp49, Sf3b5, CG1910, CG17163, muskelin, CG4630, Caper, wkd, Rpi, HisT, Rift, CCDC53, SMC6, jvl, unk, wek, asRNA:CR45481, Idgf3, cid, CG15356, lmgA, CG42336,
SLO2, sip1, spin, CG14130, CG14230, Moe, Tsp42Ea, msl-1, p, jim, smp-30, Dhps, CG7183, bru2, exu, coro, Ing5, barc, mir-2497, CG11788, CG34149, CG5888, CG7394, Hsp110, pnt,
Cpr64Ac, CG17141, Nup214, CG14818, shg, BEAF-32, CG5846, Cp110, CG9799, Daao1, CG9067, Ada, Dora, Nurf-38, pn, Mtl, snoRNA:Me18S-G1952, Ipp, rudhira, GAPcenA, mEFTu2, Josd, Cul1, CG14965, Trmt6,
CG6299, Aatf, sws, CG42740, HERC2, CG1951, put, CG8531, CG5793, Slu7, mei-W68, Zip102B, Nhe2, MESR6, Polr2B, Adk3, Bro, CycB, CG15601, CG9953, Act5C, CG5989, asRNA:CR44179, asRNA:CR43466, fwd,
heph, CG3894, lncRNA:CR43651, Faf2, Incenp, RpS15Aa, lncRNA:CR44209, conv, CG14721, CG7849, MICU1, kraken, tai, CG12499, Brca2, RpLP0, CG11362, PGAP3, asRNA:CR43730, CG3309, CG5986, CG13295, PolI, stas, Spn42De,
fbl, Mkk4, Frl, CG17266, CG10324, CG42671, CG44002, CG14252, CG8993, CG9961, CG8360, CG17202, Elp1, TyrRS-m, FANCI, Prp40, Corin, CG11983, CG4210, Phax, Uxs, Atx2, CG4042, gzl, Coq3,
Patronin, InR, Ptp52F, gw, arm, CG31495, CG44044, galla-1, CG14273, lncRNA:CR44784, Adi1, CG8155, pre-mod(mdg4)-X, Rpt3, CG33635, CG15107, Nin, CG10494, CG13365, CG12343, asRNA:CR43481, Nop60B, Nph, CG9286, CG11076,
CG7168, CG11858, CG10184, cos, mir-4949, PIG-Wa, Kpc2, CG1142, CHOp24, Pxt, Prosbeta2R2, Neurl4, CG3407, NTPase, Ipk2, awd, CG3907, CG32176, Dlc90F, Cdep, Got1, CG13917, Papss, mRpL37, vib,
Pfk, CG14352, hpRNA:CR18854, Kpc1, Kap3, wds, CG4497, FBgn0263039, CG6276, BCAS2, CG34159, CG33177, CG16743, CG6785, CG13937, CG17224, CG11597, lncRNA:CR45117, Fadd, prd1, asRNA:CR44653, fln, ova, CG7386, CG32109,
CG45049, ND-13A, Polr3D, CG14286, CG30094, ND-15, mir-4980, Scox, MFS14, CG32112, ptc, Gem3, ATPsynB, l(3)mbt, THADA, CG11122, CG17883, Syx1A, Ythdc1, CycT, dlg1, CG15211, CG3038, CG3860, CG2818,
snoRNA:Irbp-a, Vps13D, CG5611, Aldh7A1, Mccc2, Pisd, Mvd, Tsc1, CG12259, rut, CG4318, GLaz, Wnt5, RpL7-like, CG7289, Saysd1, GstE13, Snx16, Pkc98E, how, CG6610, Camp, Edem1, CG8036, lncRNA:CR44097,
Mal-B2, CG15386, mRpL19, CG6726, Adck1, ncd, ken, CG11560, CG11899, bonsai, Rrp6, FBgn0259234, jigr1, CG11655, CG8507, Arp6, tef, asRNA:CR45929, CG16903, lncRNA:CR44149, mRpL41, ItgaPS5, side-VII, FBgn0262511, CycG,
CG18809, CG17068, Uck, CG11755, CycC, C3G, CG17600, loqs, mir-994, mib2, atms, Nt5c, Mtpbeta, CG10904, CG15653, Boh2, ENGase, lectin-22C, CG31855, mRpS11, CR45315, Nup54, mRpL28, CG15362, CG14483,
CG14610, CG3036, Gbp1, escl, lncRNA:CR42719, CG3008, Chc, ssp2, GluRS-m, CG30096, l(2)37Bb, Pka-R1, CG13124, CG5757, Arglu1, htk, Polr1C, sowah, LManII, PQBP1, CG7720, RhoGAP93B, Idh3b, CG16888, mus301,
Lsd-1, asun, Ctl2, mRpL21, CG9586, mtd, RabGGTa, CG2065, Sara, Ptip, CG42340, CG13599, px, GCC88, CG8132, Kank, PpV, CG13707, mEFTs, CG13667, Cul5, Ror, ArgRS-m, CHKov1, CR43727,
unc-104, udd, CG5500, PCNA, CLS, Set, GlcAT-S, Tpr2, snoRNA:Psi28S-2444, Pez, Dpm1, Sqor, cm, vir-1, THG, Mgtor, mi, CG2921, CG31626, CG33774, CG7810, CG17207, CG14408, CG13748, CG44838,
Calr, CG13933, CG15739, trem, SdhBL, Mbs, Bdbt, Prx4, CG2887, Snap24, CG17249, Meltrin, FAM21, Tbcd, snoRNA:Psi18S-1086, CG9150, tud, CG31145, FBgn0285962, Ddx1, twin, CG11902, jagn, tRNA:Asp-GTC-1-7, Exd2,
Als2, Set8, Ankrd49, alpha-Spec, SMC5, CG42724, for, lncRNA:CR45684, ATP8A, CG42258, lncRNA:CR45166, Prim2, MAPk-Ak2, Kul, CG13001, eIF2Bepsilon, eIF2Bdelta, Gle1, CG4942, betaGlu, NitFhit, CG6659, Spt-I, CG4866, rhea,
ND-B16.6, bbc, Dtd, Usp12-46, Pus10, Ltn1, pre-mod(mdg4)-N, Drice, CG30466, Sans, lncRNA:CR43989, epsilonCOP, Rab27, Helz, Acat1, Rpt6, CG14683, CG34313, CG3702, CG8188, CG16721, sick, Ppcdc, CG18081, Flo2,
ph-d, CG15093, CG33506, wge, PH4alphaEFB, mRpL54, Bem46, CG5946, crol, larp, CG14502, mRpL40, CG31021, CG12213, Sgt, Blos3, Tmtc3, Lrch, asRNA:CR44321, yrt, CG13148, Sfp26Ad, msl-2, RpL24-like, Bet5,
CG8420, foi, RNaseX25, RpL9, Hacd1, CG5335, Dscam1, sea, Det, CG6195, lok, nonC, CG10738, Hk, CG7420, Chchd2, Mys45A, CG4554, Prp31, ced-6, unc-5, brk, CG15914, RpL18, CG1172,
capt, cher, CG31176, chif, Sf3a2, Acbp1, Cap-D3, CG3918, RpS19a, CG4297, Start1, CG1582, Syx17, CG9581, Prosbeta3, Ulp1, CG13501, AP-1sigma, Cnb, Sdc, CG4074, Dbp45A, lncRNA:CR43945, CG7483, RpL18A,
CG8401, CG31759, CG13319, CG2604, CG13430, Mkp3, Cipc, CG1463, CG7785, cn, CG7564, Saf6, Pino, lncRNA:CR44714, asRNA:CR45367, Tom70, htt, CG4709, MED19, asRNA:CR43889, EMC3, Keap1, Pfdn1, Pcl, Mulk,
pre-mod(mdg4)-AE, BBIP1, CG1236, Lamp1, Bacc, IleRS-m, stai, Nnp-1, trbd, lncRNA:CR44632, trbl, Ost48, CG7857, CG32832, GIIIspla2, Arpc5, MED30, mAcon1, Cyt-c1, dom, CG11168, CG12096, ND-MWFE, CG43293, CG13775,
CG11537, CG31729, Kyat, Tsp42Ed, Ero1L, CG9967, tapas, Hmt-1, Snr1, Pgm2a, FucT6, mRpL48, pins, Coq9, Btk, alien, ReepB, Ide, CG6325, PolZ2, FBgn0033465, CG3808, RabGGTb, Ppn, lncRNA:CR45400,
CG5292, vig, Tsen2, TfIIA-L, Nt5a, pod1, Trm7-34, CG7341, Roe1, CG7840, Ahcy, CG14210, jing, PAPLA1, CG10747, Klp64D, Hmgcr, ytr, CG45544, CG14829, CRAT, shams, neb, pea, mRpL10,
snoRNA:Psi28S-1175a, mbm, JhI-21, CG15073, Nup75, CG8298, tRNA:Trp-CCA-2-6, CG6179, MED9, CG4953, CG42307, CG6700, pico, CG6693, Ctu1, Schip1, PCNA2, Cyp317a1, ics, PGRP-LA, hng2, Alas, Pef, Fmr1, Adk2,
aralar1, scny, DUBAI, CG13689, Polr1H, CG42365, CG10948, CG5704, vers, CG32590, mbc, Mppe, TTLL12, CG4332, rswl, FBgn0028336, Rrp1, TM9SF2, mir-995, mRpS34, ksh, CG5515, lncRNA:CR44728, pygo, rho-7,
STUB1, swa, CG8004, CG6191, Nufip, Itpr, CG3776, CG34203, Trf, FBgn0022772, bmm, CG9886, His3.3B, MED20, Mef2, blp, Epp, FBgn0036660, CG6144, CG31126, CG18549, CG30010, CG12321, Magi, Srp9,
FIG4, wapl, Patsas, Mt2, SPoCk, lncRNA:CR43883, CG46310, CHMP2B, CG42518, Sap130, Smn, CG4686, cutlet, l(2)k09913, Uev1A, Xrcc2, CG31109, SamDC, exd, sip3, mRpS28, Npl4, pira, fidipidine, mkg-p,
Fbw5, Gk1, Rfx, CG15701, NFAT, pck, RhoGAPp190, CG8526, RpL14, Wbp2, KdelR, Sf3b6, LSm-4, CG12725, lncRNA:CR46035, Bre1, mars, Cdk12, CG2614, CG8289, puc, mrj, Rat1, CG33144, CG7332,
CG8272, CG1578, SLIRP2, wnd, CG6983, hdly, CG32679, CG17776, Ddx56, EndoB, Hil, aurA, or, hdm, Spec2, CG8159, Wee1, Tango5, Prosalpha6, pasi1, CG9114, sina, CG12129, RhoGAP16F, Pif1A,
CG46321, PolE4, RpL35A, Ykt6, lncRNA:CR43459, lncRNA:CR42861, Chd1, Taf13, dUTPase, amx, CG32486, app, kin17, mthl7, CG42588, Trm1, CG45263, CG10011, Adss, Rpn1, CG44194, Eip75B, Dlip1, janA, CG8320,
Aven, Ric, Polr3F, CG1239, Nmd3, Pepck2, Iru, CG1983, Fer1HCH, CG42260, Hmgcl, CG18596, CG5577, ND-39, Kdsr, CG10376, Agpat3, AP-2alpha, CG6066, CG14005, asl, CG31220, elg1, CG18343, CG9590,
CG6015, Septin5, Plap, bocks, Mer, CG42524, Dhpr, CG10375, Npc2e, mTerf5, mir-3643, sfl, CG17982, RpL15, CG7222, Galphas, CG10307, CG31098, CG32579, Rpt4, hpo, Las, snRNA:LU, und, Polr2H,
AnxB9, CG31156, Sema1b, Cog2, CG15141, Rgl, Grp170, Ino80, boi, CG10958, Rpp25, Pi3K59F, DMAP1, tRNA:Ser-TGA-1-1, FBgn0259700, asRNA:CR45008, Grasp65, CG42488, LRR, lncRNA:CR45564, Su(var)3-7, p53, Bhmt, CG31637, E(var)3-9,
CG5021, Raf, Jupiter, CG15011, CG8924, vlc, CG6621, Tango6, Nep1, CG12128, CG32808, Ssk, lncRNA:CR44410, CG15879, CG12106, Synj, PGAP1, kis, Adar, Taf10b, Arl6IP1, Zasp52, mRpL44, lncRNA:CR45233, Spn55B,
ctrip, primo-1, CG31886, asRNA:CR46029, FBgn0031842, CCT2, FBgn0265182, Dhx15, CG7215, beag, heca, Tmem131, CG4766, br, cype, CG7668, CG9426, CG5516, Tcs3, CG5787, Dtwd2, CG11975, Nup62, eIF2D, Cks85A,
CG5916, Gbs-70E, BRWD3, CalpA, Targ3, Dhc64C, phtf, CG33155, l(2)05287, Elp6, Fur2, CG3358, CG1789, KLHL18, CG43248, sqh, CG6574, CG7054, CG10467, CG17625, PIG-M, GNBP2, Msh6, gammaCOP, CG12012,
Rabex-5, trio, CG2217, mRpL32, CG11920, CCHa1-R, Dhfr, pad, Drat, Alg-2, Pp1-87B, CG8067, kipf, Syx7, anchor, fab1, CG13185, CG42362, Orai, CG2260, CG12991, galla-2, CG8097, ix, CG1671,
Tango14, Chsy, MtnA, FBgn0260441, CG5390, Lpin, CG9330, CG8066, ball, Alg3, Cap-D2, CG7239, Nup44A, mbo, PEK, sun, mRpS31, yellow-f2, ThrRS, Sdhaf3, Phae1, Tango11, PIG-O, daw, Snrk,
CG8243, axo, Mthfs, mora, ERR, CG1943, qless, Ssadh, Rbcn-3B, CG9215, CG6650, Ufsp1, CG43088, mRpL11, lncRNA:CR46204, Galt, Spx, Tim10, Oseg6, CG32599, sigmar, CG17486, CG46306, Hr39, Gpat4,
CG5742, mir-14, Tep2, CG16974, Nemp, mRpL3, Spase22-23, FBgn0035707, SmB, Non3, CG14966, SuUR, CG15812, nmdyn-D6, snoRNA:Me28S-C3227a, Fdh, prage, CG12093, CG43191, Imp, CG33228, mRpS16, Lkb1, Pex3, CG4789,
Abca3, CG31717, Den1, Dgp-1, CG31705, asRNA:CR44093, Mms19, ZC3H3, tRNA:Thr-CGT-1-3, Droj2, Tsp42Ee, CG30120, Ostgamma, Cds, CG10365, gol, CG5854, Chrac-14, mib1, Idgf6, Grip84, CG32428, CG14641, pnr, mRpL52,
Rcd-1, CG31678, CG11267, Ercc1, asRNA:CR44429, CG5885, Naa20A, CG3618, Polr3K, MsrA, CG8520, CG10660, GckIII, Ns1, BckdhA, Nrx-1, Usp5, ND-B22, Lis-1, CG12159, CG18135, CG15530, Arl1, PIG-C, ida,
PIG-T, Traf4, mahj, Myo95E, CG18273, CG2930, CG33303, Taf8, CG3308, CG8833, CG13177, CG5116, CG5131, RhoGEF4, Pi4KIIIalpha, tRNA:Thr-CGT-1-1, glec, Drep4, CG46281, hang, CG10433, mld, Tfb4, CG33331, Ilp6,
eIF2Bgamma, CG7182, rictor, Ptpmeg2, CG9393, CheA56a, Shc, CG12945, Tmem214, Vps52, Drp1, CG42360, CG13390, Rcc1, CG5098, CG9784, CG4287, Cdk7, CG43190, RIOK2, cdi, CG6106, SIDL, MED6, PICK1,
Mtp, hyx, CG9372, CG17186, rogdi, Ho, Pdhb, CG7006, Graf, Urod, CG6654, CG7766, CG5958, spel1, Usp14, Rad1, CG14971, 140up, ND-ASHI, DENR, CG3744, mRpS22, wdn, Ube3a, Evi5,
Pbp95, CG33158, Rab9, CG6294, hzg, lncRNA:CR45472, mRRF2, Hecw, ck, CG30156, SCCRO, Gart, mir-4974, Gnpat, MED16, CG10147, janB, car, hid, CG3589, jb, CG4452, PPP4R2r, ND-19, CG32547,
SMC2, CG4968, Rpn2, S6kII, RhoGAP100F, orb2, spartin, disp, gig, Cbp20, Fili, Kdm4B, Mesh1, DnaJ-1, lncRNA:CR44034, akirin, CG9945, CG4281, Uch-L5, CG2124, kek1, RpS30, Dpit47, lncRNA:CR44868, Vha100-1,
lncRNA:Hsromega, Vps8, His4r, CG6479, Bcs1, Smg6, Buffy, Amun, CG3829, CG34290, CG3198, CR33318, CG4025, mTerf3, CG10165, kuk, ATPsynG, CG42674, p38a, dgo, CG7208, CG3792, stau, CG30383, CG11149,
mTTF, CG9667, Vps33B, CG4627, CG12025, PGAP2, mei-218, CG7530, tRNA:Asn-GTT-1-7, Scsalpha1, Rop, BNIP3, HEATR2, CG34133, CG9674, CG15484, Inos, CG7988, Tim9b, CG7745, Nup35, Art7, Sik3, AnxB10, Pgant6,
mir-4968, Agxt, CG4364, Mcm10, Ref1, Cdc6, beta3GalTII, Prestin, Rae1, Nepl3, AIMP3, CG3862, Cnep1r2, Dok, CG14074, CG13625, CG10336, Brr2, asRNA:CR43469, ckn, CG17648, HDAC6, CG8209, CG8089, ana3,
CG9257, achi, CG6428, Pi4KIIalpha, CG14339, Cpr, fray, O-fut2, Mpp6, esc, CG3847, Srg3, Taf6, mRpS10, IntS1, Ttd14, Scgalpha, tRNA:Leu-TAA-2-1, CG13392, Naa60, mir-4977, wls, Pcmt, RhoGDI, UbcE2M,
alphaCOP, betaggt-I, CG46315, RpL10Ab, qkr58E-3, CG8152, AGO1, CG14100, CG13690, lama, CG4282, CG8079, mamo, por, trsn, CG10444, lncRNA:CR44966, CG10053, EMC7, lncRNA:CR44985, Prp5, l(2)k10201, dgt6, mir-275, CG3662,
SH3PX1, CG1598, CG4612, ear, CG18278, snoRNA:Psi18S-525b, CG10435, CG44286, lncRNA:CR44285, CG11779, Ssl1, Rme-8, CG1146, gbb, CG17658, BicD, Asph, Mocs2A, Atac3, FucTB, Dyro, CG8180, CG8778, tHMG1, Rchy1,
CG14322, CG6665, CG6013, CG5569, eEF1alpha1, eIF3m, CG3448, lbk, CG6701, CG8204, Paris, RpS23, Uba3, WASp, snoRNA:Me28S-A3407a, snoRNA:Me28S-A774a, lncRNA:CR45936, x16, CstF50, Glg1, CG11563, Trl, Nup93-2, Prosalpha4, whd,
Not11, CG18749, Dbp73D, CaBP1, CG18764, RIOK1, Gs2, Mco4, Vps45, CG31922, Uqcc1, Gorab, tbrd-2, FBgn0033075, COX7AL, CG30108, CG9062, NdufA3, D19A, Paf-AHalpha, CG7706, Prp19, CG4884, l(3)04053, ox,
Lipt2, Msp300, Rlb1, Mocs1, CG7218, Tina-1, Ace, vari, rept, gish, CG2767, CG14882, Plzf, aos, Herc4, brwl, CG12112, aay, CG13795, CG5938, mRpL49, crc, Mlh1, CG31917, tacc,
CG7991, Gapvd1, Snoo, mip40, CG6293, ctp, lncRNA:CR45168, CG4596, Fcp1, Lmpt, Prp4k, pre-mod(mdg4)-U, Cdc7, CG11089, pont, Tmem18, CG4572, CG12054, Pbp45, CG14102, Not1, CG6005, rdgA, Epg5, SpdS,
CG7506, Prp16, BtbVII, ppl, CG1635, Cox11, CG11737, Ran, SecS, wap, lolal, Nup188, SelR, CG14995, CG46311, Ubqn, Dsp1, roh, BigH1, tRNA:Val-AAC-1-1, MP1, Alg1, CIAPIN1, lncRNA:CR45531, MTF-1,
AspRS, GCS2beta, Rab4, CG11555, CG5608, lncRNA:CR44619, GlnRS, Alh, CG32075, CG5800, l(2)SH0834, IP3K1, CG15517, CG4619, Nse4, CG46309, Naa15-16, spict, Rb97D, ath, mRpL14, CG12643, lic, Ip259, CRIF,
CG42245, asRNA:CR44989, CG7083, Zw10, Kcmf1, CG42637, CG1233, Tbp, TAF1B, TTLL4B, lncRNA:CR45478, Lam, Sarm, CG45087, PIG-N, CG1703, ND-B17, RhoGAP71E, CG14053, Prp39, Tbc1d22, mxt, CG9705, ACOX1, Hel89B,
CG15117, tRNA:Tyr-GTA-1-7, Fkbp12, Sps1, Dpck, san, Karl, twf, snoRNA:Me28S-U2134a, CG31125, Upf2, CG15528, HemK2, ena, Polr1E, c11.1, Eogt, phr6-4, Nup37, PAN2, CG33090, CG4951, HUWE1, CG17019, kermit
